GOT1L1 (Homo sapiens): relations recorded in curated interaction databases

GOT1L1 interacts with APOA1 (IntAct/BioGRID) [PMID 28514442, 33961781]; GOT1 (IntAct/BioGRID) [PMID 28514442, 33961781]; GRK5 (BioGRID) [PMID 22952844]; SERPINA1 (IntAct/BioGRID) [PMID 28514442, 33961781].